# Glutaric Aciduria Type I

Organism: Rattus norvegicus
Source: SMPDB, Enrichment Map gene sets
Note: members projected from human orthologs

Genes (14):
- Acaa2 (acetyl-CoA acyltransferase 2)
- Acadl (acyl-CoA dehydrogenase, long chain)
- Acadm (acyl-CoA dehydrogenase medium chain)
- Acads (acyl-CoA dehydrogenase short chain)
- Acadsb (acyl-CoA dehydrogenase, short/branched chain)
- Acadvl (acyl-CoA dehydrogenase, very long chain)
- Acat1 (acetyl-CoA acetyltransferase 1)
- Acsl1 (acyl-CoA synthetase long-chain family member 1)
- Cpt1a (carnitine palmitoyltransferase 1A)
- Cpt2 (carnitine palmitoyltransferase 2)
- Echs1 (enoyl-CoA hydratase, short chain 1)
- Gcdh (glutaryl-CoA dehydrogenase)
- Hadha (hydroxyacyl-CoA dehydrogenase trifunctional multienzyme complex subunit alpha)
- Hadhb (hydroxyacyl-CoA dehydrogenase trifunctional multienzyme complex subunit beta)

Identifier: SMP0000185
